Organism: Bos taurus
Source: Gene Ontology annotations
Aspect: molecular function
Evidence codes: IBA biological aspect of ancestor; IEA electronic annotation

Genes annotated directly (3):
- RYR1 (ryanodine receptor 1): enables, IEA; IBA
- RYR2 (ryanodine receptor 2): enables, IEA; IBA
- RYR3 (ryanodine receptor 3): enables, IEA

GO term: ryanodine-sensitive calcium-release channel activity
Enables transmembrane transfer of calcium ions from an intracellular store to the cytosol on induction by increased calcium concentration and is sensitive to the plant alkaloid ryanodine.
Identifier: GO:0005219
Parent terms: is a calcium-induced calcium release activity
